Gene set: G-292_CLONE_A141B1
Species: Homo sapiens
Database: Harmonizome dataset COSMIC Cell Line Gene Mutation Profiles
Set type: cell line
Association: gene-cell line associations by mutation of gene in cell line
Measurement: gene mutation by data aggregation

Genes (203):
ABHD17A, ACACB, ACTN4, AFAP1, AK7, ANGPTL4, ANKRD30B, ANKRD36, ANKRD50, APC2, ARAP1, ARHGEF7, ARID1B, ASTN2, ATF6B, ATP5MGL, BAHCC1, BCO2, BLK, BTNL8, C3, C8B, CABS1, CACNA1B, CACNA1S,
CALD1, CARD9, CCDC144A, CCDC154, CCDC34, CCDC6, CD33, CDK11B, CHD1, CHKA, CNNM1, CNNM2, COL14A1, COPA, CYFIP2, DDI1, DDX3X, DGKE, DNAH6, DNAJC1, DOHH, DPP6, EEF2KMT, EFCAB5, EIF5,
EML3, FA2H, FAM86B2, FASTKD4, FBXW10, FBXW10B, FCRL5, FMO6P, FOXD4L1, FREM1, FREM3, FRG2C, FRMPD1, FZD7, G3BP2, GAA, GHRHR, GLYATL1, GMPR, GRM5, GUCY2C, GZMB, HACL2, HAUS8, HBG2,
HERC6, HHIPL1, HSPA4, ID1, IGFBP6, IGFBPL1, ILF3, IRF6, KIAA1671, KIF16B, KIF1B, KIF21B, KLHDC8A, KLHL20, KNDC1, KRTAP10-4, LAMA1, LARGE1, LRRC32, LYPLA2, MATR3, MDGA2, MFRP, MOB3B, MON1A,
MPHOSPH9, MSR1, MTHFD1L, MUC4, MUC5AC, MUC5B, MXD3, MYBL1, MYO10, MYO15A, NEIL2, NFRKB, NOC2L, NOS3, NOTCH2, NOX5, NR2C2, NRDC, OR1S1, OR2Y1, OR5B17, OR5D14, OR8B12, PAK3, PCDH10,
PCDH9, PHC3, PHYH, PICALM, PIK3CD, PKD1L1, PLEC, PLOD3, PLVAP, PNPLA1, PPP1R13B, PPP2R1B, PRG4, PRPF40B, PRSS36, PTPN23, PTPRF, RAPH1, RBBP5, RBFA, RHCG, ROCK1, RPL29P12, RRP36, RXYLT1,
SCN1A, SDK1, SEZ6L, SH3RF1, SORL1, SPAG8, SPHK1, SPTA1, SPTBN2, SRA1, SVEP1, SYNJ2, TAF1B, TAOK1, TBL1X, TBL3, TBX10, TBXT, TEKT4, TENM4, TMEM200A, TMEM255B, TMEM94, TPT1, TRAM2,
TRIM16, TRPM1, TTC29, TUBGCP2, TUT7, UNC80, UROC1, USP1, VWA5B1, WASH4P, WASHC5, WDFY4, WDR47, WDR5, WDR73, WWC2, XAGE3, ZBED2, ZBTB49, ZC3H12C, ZFC3H1, ZNF121, ZNF180, ZNF257, ZNF518B,
ZNF66, ZNF737, ZNF99
